# Human papillomavirus infectious disease

Organism: Homo sapiens
Source: Rat Genome Database disease ontology annotations
Evidence codes: EXP inferred from experiment; HEP high-throughput expression pattern; IAGP association of genotype and phenotype; IEP expression pattern

A viral infectious disease that has material basis in human papillomaviruses, which establish productive infections only in the stratified epithelium of the skin or mucous membranes. These viruses cause warts and sometimes tumors. They are transmitted by sexual contact.

Genes annotated directly (20):
- MIR20A (microRNA 20a): IEP PMID:26781875
- CDKN2A (cyclin dependent kinase inhibitor 2A): IEP PMID:16406113; IEP PMID:16415792
- CD274 (CD274 molecule): IEP PMID:23521696
- HLA-DRB1 (major histocompatibility complex, class II, DR beta 1): susceptibility, IAGP PMID:12918070; IAGP PMID:12941545; IAGP PMID:19272325
- FGFR3 (fibroblast growth factor receptor 3): IAGP PMID:25056374
- TLR3 (toll like receptor 3): resistance, IEP PMID:20473890
- FOXP3 (forkhead box P3): susceptibility, IAGP PMID:31177386
- CCNA1 (cyclin A1): EXP from CTD PMID:23358896
- CCNG1 (cyclin G1): disease progression, IEP PMID:16845792
- IL33R (interleukin 33 receptor): IEP PMID:30935248
- HLA-DPB1 (major histocompatibility complex, class II, DP beta 1): susceptibility, IAGP PMID:17349874
- EGFR (epidermal growth factor receptor): disease progression, IEP PMID:31430224
- MX1 (MX dynamin like GTPase 1): exacerbates, IEP PMID:28736973
- MIR21 (microRNA 21): IEP PMID:26010154
- CASP8 (caspase 8): EXP from CTD PMID:23358896
- ADAR (adenosine deaminase RNA specific): exacerbates, IAGP PMID:31882741
- GSTM1 (glutathione S-transferase mu 1): IAGP PMID:16360200
- VAMP7 (vesicle associated membrane protein 7): EXP from CTD PMID:23358896
- TLR9 (toll like receptor 9): resistance, IEP PMID:20473890
- PTEN (phosphatase and tensin homolog): HEP PMID:24616007; HEP PMID:28945300

Shown not to apply (1):
- MTHFR (methylenetetrahydrofolate reductase): no association, IAGP PMID:23444906

Further genes annotated to more specific terms (46):
TLR7, TNFRSF18, TLR2, KIR2DS1, IL7, HLA-DQB1, KIR2DS5, PDCD1, TAP1, CIB1, IL2, IL4, KLRK1, NLRP3, CXCR4, MYD88, IFNA6, TGFB1, GSDMB, NRG1, IL10, NCR1, SERPINF1, NLRP1, IL21,
IL32, RHOH, KIR3DS1, TNF, MAPK8, TMC8, IL12B, CCL20, TMC6, IL6, PTPN11, TLR8, PTPN6, CTLA4, TLR4, CLU, CD8A, BIRC3, FGF10, ITGAL, BIRC2

Identifier: DOID:11166
Synonyms: HPV; Papillomavirus Infection; papillomavirus infections; papillomavirus infectious disease
Parent terms: is a DNA Virus Infections; is a Uterine Cervical Neoplasms; is a Tumor Virus Infections
Child terms with annotated genes: recurrent respiratory papillomatosis (13); common wart (1); skin papilloma (41)
